absent second pharyngeal arch artery
Mus musculus, Mouse Genome Informatics, Mammalian Phenotype annotations of single-gene genotypes

failure to develop or absence of the second pharyngeal arch artery

Identifier: MP:0030339
Synonyms: absent second aortic arch artery; absent second branchial arch artery; absent second PAA; second pharyngeal arch artery agenesis; second pharyngeal arch artery aplasia
Parent terms: is a abnormal second pharyngeal arch artery morphology; is a absent pharyngeal arch arteries

Genes whose perturbation gives this phenotype (1):
- Hand2 (heart and neural crest derivatives expressed 2): Hand2<tm1Dsr>/Hand2<tm1Dsr> PMID:9171826
